PD084523
Homo sapiens, Probes & Drugs

Targets (11):
- HDAC1 (histone deacetylase 1): biochemical pActivity 6.02
- HDAC10 (histone deacetylase 10): biochemical pActivity 5.82
- HDAC11 (histone deacetylase 11): biochemical pActivity 5.92
- HDAC2 (histone deacetylase 2): biochemical pActivity 5.71
- HDAC3 (histone deacetylase 3): biochemical pActivity 6.43
- HDAC4 (histone deacetylase 4): biochemical pActivity 5.59
- HDAC5 (histone deacetylase 5): biochemical pActivity 5.87
- HDAC6 (histone deacetylase 6): biochemical pActivity 7.81
- HDAC7 (histone deacetylase 7): biochemical pActivity 5.76
- HDAC8 (histone deacetylase 8): biochemical pActivity 6.19
- HDAC9 (histone deacetylase 9): biochemical pActivity 5.72
